Organism: Drosophila melanogaster
Source: Alliance of Genome Resources curated wild-type expression

Genes expressed here (1):
- fru (fruitless): (adult stage, in situ reporter) PMID:38295797; (adult stage, in situ reporter) PMID:24440391; 1 more

Structure: adult fruitless dPR1 neuron
Male-specific fruitless neuron with its soma in the anterior prothoracic neuromere (von Philipsborn et al., 2011). It innervates the wing neuropil bilaterally (von Philipsborn et al., 2011). It plays a role in male pulse song (von Philipsborn et al., 2011; Lillvis et al., 2024). There is one of these cells per hemisphere and it also expresses doublesex (von Philipsborn et al., 2011; Lillvis et al., 2024). It is cholinergic (Lillvis et al., 2024).
Identifier: FBbt:00110856
Synonyms: dPR1 neuron; fru-dPR1
Parent terms: is a prothoracic neuron; is a fruitless expressing neuron; is a adult doublesex neuron; is a male-specific neuron; is a adult cholinergic neuron; is a adult VNC neuron
